Disease: malignant renovascular hypertension
Species: Danio rerio
Database: Alliance of Genome Resources disease annotations
Identifier: DOID:13730
Parent terms: is a malignant hypertensive renal disease; is a malignant secondary hypertension
Evidence codes: IEA electronic annotation

Associated genes (5):
- prkg2 (protein kinase cGMP-dependent 2): marker via orthology, IEA based on Prkg2 (Rno)
- nherf1a (NHERF family PDZ scaffold protein 1a): marker via orthology, IEA based on Nherf1 (Rno)
- slc9a3.1 (solute carrier family 9 member A3, tandem duplicate 1): marker via orthology, IEA based on Slc9a3 (Rno)
- nherf1b (NHERF family PDZ scaffold protein 1b): marker via orthology, IEA based on Nherf1 (Rno)
- slc9a3.2 (solute carrier family 9 member A3, tandem duplicate 2): marker via orthology, IEA based on Slc9a3 (Rno)
